positive regulation of attachment of mitotic spindle microtubules to kinetochore
Candidozyma auris, Gene Ontology annotations

Any process that activates or increases the frequency, rate or extent of attachment of spindle microtubules to kinetochore involved in mitotic sister chromatid segregation.

Identifier: GO:1902425
Synonyms: positive regulation of attachment of spindle microtubules to kinetochore involved in mitosis; positive regulation of attachment of spindle microtubules to kinetochore involved in mitotic sister chromatid segregation; positive regulation of attachment of spindle microtubules to mitotic chromosome; up regulation of attachment of spindle microtubules to kinetochore involved in mitosis; up regulation of attachment of spindle microtubules to kinetochore involved in mitotic sister chromatid segregation; up regulation of attachment of spindle microtubules to mitotic chromosome
Parent terms: is a positive regulation of attachment of spindle microtubules to kinetochore; is a regulation of attachment of mitotic spindle microtubules to kinetochore
Regulates: positively regulates attachment of mitotic spindle microtubules to kinetochore
Child terms with annotated genes: positive regulation of mitotic sister chromatid biorientation (5)
Aspect: biological process
Evidence codes: IEA electronic annotation

Genes annotated directly (2):
- B9J08_001868: acts upstream of or within, IEA
- GLC7 (type 1 serine/threonine-protein phosphatase catalytic subunit GLC7): acts upstream of or within, IEA

Further genes annotated to more specific terms (4):
- B9J08_001348
- B9J08_002497
- B9J08_003424
- B9J08_003856
